Organism: Mus musculus
Source: Gene Ontology annotations
Aspect: molecular function
Evidence codes: IBA biological aspect of ancestor; IDA direct assay; IEA electronic annotation; ISO sequence orthology; ISS sequence or structural similarity

Genes annotated directly (23):
- Acadvl (acyl-Coenzyme A dehydrogenase, very long chain): enables, IEA; ISS; ISO
- Acox2 (acyl-Coenzyme A oxidase 2, branched chain): enables, IEA; ISS; IBA; ISO
- Acox3 (acyl-Coenzyme A oxidase 3, pristanoyl): enables, IBA; ISO
- Acoxl (acyl-Coenzyme A oxidase-like): enables, IBA
- Aifm2 (apoptosis-inducing factor, mitochondrion-associated 2): enables, ISS; IBA; IEA; ISO
- Aox1 (aldehyde oxidase 1): enables, IEA; ISS; ISO
- Aox2 (aldehyde oxidase 2): enables, IEA; ISS
- Aox3 (aldehyde oxidase 3): enables, IEA; ISS
- Aox4 (aldehyde oxidase 4): enables, IEA; ISS
- Foxred2 (FAD-dependent oxidoreductase domain containing 2): enables, ISS; IBA; IEA; ISO
- Gfer (growth factor, augmenter of liver regeneration): enables, ISS; IBA; IEA; ISO
- Gulo (gulonolactone (L-) oxidase): enables, IDA PMID:14962674; IEA
- Hacl2 (2-hydroxyacyl-CoA lyase 2): enables, IBA
- Kdm1a (lysine (K)-specific demethylase 1A): enables, IEA; ISS; IBA; ISO
- Kdm1b (lysine (K)-specific demethylase 1B): enables, IDA PMID:19407342; IEA
- Ldhd (lactate dehydrogenase D): enables, IEA; IBA
- Mthfr (methylenetetrahydrofolate reductase): enables, ISO; IEA
- Mtrr (5-methyltetrahydrofolate-homocysteine methyltransferase reductase): enables, ISO; ISS; IBA
- Ndor1 (NADPH dependent diflavin oxidoreductase 1): enables, IBA; IEA
- Nos2 (nitric oxide synthase 2, inducible): enables, IDA PMID:1383204; IEA; IBA
- Nos3 (nitric oxide synthase 3, endothelial cell): enables, IEA; IBA
- Por (cytochrome p450 oxidoreductase): enables, IBA; ISO; IEA
- Xdh (xanthine dehydrogenase): enables, IEA; ISS; ISO

Genes annotated directly: enables, IEA; IBA; ISO (7):
Acadl, Acox1, Dld, Etfa, Gcdh, Gsr, Nos1

Genes annotated directly: enables, IEA (32):
Acad11, Acad8, Ivd, Txnrd3, Pipox, Fmo2, Fmo4, Coq6, Fmo9, Fmo13, Acad9, Acadsb, Sqle, Fmo1, Dhcr24, Dus2, Dus1l, Txnrd2, Dus4l, Txnrd1, Fmo3, Agps, Sdha, Dus3l, Acad10,
D2hgdh, Acad12, Mto1, Gm4847, Chdh, Fmo6, Fmo5

Genes annotated directly: enables, ISO (6):
Maoa Maob Cyb5r4 Dmgdh Sardh Cyb5r3

Genes annotated directly: enables, IEA; ISO (4):
- Acadm (acyl-Coenzyme A dehydrogenase, medium chain)
- Acads (acyl-Coenzyme A dehydrogenase, short chain)
- Cybb (cytochrome b-245, beta polypeptide)
- Kmo (kynurenine 3-monooxygenase)

Further genes annotated to more specific terms (23):
Dao Mical1 Dpyd Steap4 Cry2 Ddo Aifm1 Nqo2 Cyb5r2 Pcyox1 Duox1 Prodh2 Qsox1 Mmachc Sqor Steap3 Ero1b Mical2 Ero1a Cry1 Mical3 Prodh Cyb5r1

GO term: flavin adenine dinucleotide binding
Binding to FAD, flavin-adenine dinucleotide, the coenzyme or the prosthetic group of various flavoprotein oxidoreductase enzymes, in either the oxidized form, FAD, or the reduced form, FADH2.
Identifier: GO:0050660
Synonyms: FAD or FADH2 binding; flavine-adenine dinucleotide binding
Parent terms: is a nucleotide binding; is a anion binding
Child terms with annotated genes: FAD binding (48)
